Organism: Danio rerio
Source: Alliance of Genome Resources disease annotations
Evidence codes: IEA electronic annotation

Associated genes (4):
- slc3a2b (solute carrier family 3 member 2b): marker via orthology, IEA based on SLC3A2 (Hsa)
- zgc:158423 (zgc:158423): marker via orthology, IEA based on SLC3A2 (Hsa)
- slc7a5 (solute carrier family 7 member 5): marker via orthology, IEA based on SLC7A5 (Hsa)
- slc3a2a (solute carrier family 3 member 2a): marker via orthology, IEA based on SLC3A2 (Hsa)

Disease: lung pleomorphic carcinoma
A pleomorphic carcinoma that is characterized by the presence of malignant glandular or squamous cells associated with malignant giant and spindle cells and that is located in the lung.
Identifier: DOID:0080899
Parent terms: is a lung carcinoma; is a pleomorphic carcinoma
